Organism: Sus scrofa
Source: Gene Ontology annotations
Aspect: biological process
Evidence codes: IEA electronic annotation

Genes annotated directly (1):
- LRP4 (LDL receptor related protein 4): involved in, IEA

Further genes annotated to more specific terms (10):
ULK2 SEMA3G CDKL3 MAP2 DIP2B EPHA7 MT3 ULK1 RTN4 RTN4R

GO term: negative regulation of axonogenesis
Any process that stops, prevents, or reduces the frequency, rate or extent of axonogenesis.
Identifier: GO:0050771
Synonyms: down regulation of axonogenesis; down-regulation of axonogenesis; downregulation of axonogenesis
Parent terms: is a negative regulation of neuron projection development; is a negative regulation of neurogenesis; is a regulation of axonogenesis
Regulates: negatively regulates axonogenesis
Child terms with annotated genes: negative regulation of axon extension (7); negative regulation of collateral sprouting (3)
